Set: Neutrophils
Species: Homo sapiens
Database: ImSig immune signatures

Genes (71):
- CXCR2 (C-X-C motif chemokine receptor 2)
- STX3 (syntaxin 3)
- S100A8 (S100 calcium binding protein A8)
- PHC2 (polyhomeotic homolog 2)
- BCL6 (BCL6 transcription repressor)
- RNF149 (ring finger protein 149)
- REPS2 (RALBP1 associated Eps domain containing 2)
- RIPOR2 (RHO family interacting cell polarization regulator 2)
- GLT1D1 (glycosyltransferase 1 domain containing 1)
- CLEC4E (C-type lectin domain family 4 member E)
- NCF4 (neutrophil cytosolic factor 4)
- ALPK1 (alpha kinase 1)
- VNN2 (vanin 2)
- LINC01002 (long independently transcribed non-coding RNA 1002)
- MSRB1 (methionine sulfoxide reductase B1)
- STAT3 (signal transducer and activator of transcription 3)
- IL17RA (interleukin 17 receptor A)
- PADI2 (peptidyl arginine deiminase 2)
- TNFRSF1A (TNF receptor superfamily member 1A)
- SUSD6 (sushi domain containing 6)
- FCGR2C (Fc gamma receptor IIc (gene/pseudogene))
- SLC25A37 (solute carrier family 25 member 37)
- AQP9 (aquaporin 9)
- S100A9 (S100 calcium binding protein A9)
- MMP25 (matrix metallopeptidase 25)
- CRISPLD2 (cysteine rich secretory protein LCCL domain containing 2)
- CEP19 (centrosomal protein 19)
- LIN7A (lin-7 cell polarity scaffold A)
- PHF21A (PHD finger protein 21A)
- LILRA2 (leukocyte immunoglobulin like receptor A2)
- KCNJ15 (potassium inwardly rectifying channel subfamily J member 15)
- LIMK2 (LIM domain kinase 2)
- IRAG1 (inositol 1,4,5-triphosphate receptor associated 1)
- NAMPT (nicotinamide phosphoribosyltransferase)
- FPR1 (formyl peptide receptor 1)
- TLR4 (toll like receptor 4)
- TMEM154 (transmembrane protein 154)
- FPR2 (formyl peptide receptor 2)
- CPPED1 (calcineurin like phosphoesterase domain containing 1)
- MGAM (maltase-glucoamylase)
- SLC22A4 (solute carrier family 22 member 4)
- P2RY13 (purinergic receptor P2Y13)
- ACSL1 (acyl-CoA synthetase long chain family member 1)
- CXCR1 (C-X-C motif chemokine receptor 1)
- CSF3R (colony stimulating factor 3 receptor)
- RALB (RAS like proto-oncogene B)
- IFITM2 (interferon induced transmembrane protein 2)
- BASP1 (brain abundant membrane attached signal protein 1)
- LRRC4 (leucine rich repeat containing 4)
- CFLAR (CASP8 and FADD like apoptosis regulator)
- SNORD89 (small nucleolar RNA, C/D box 89)
- ABHD5 (abhydrolase domain containing 5, lysophosphatidic acid acyltransferase)
- CREB5 (cAMP responsive element binding protein 5)
- TLR2 (toll like receptor 2)
- STEAP4 (STEAP4 metalloreductase)
- PREX1 (phosphatidylinositol-3,4,5-trisphosphate dependent Rac exchange factor 1)
- KCNJ2 (potassium inwardly rectifying channel subfamily J member 2)
- MANSC1 (MANSC domain containing 1)
- THBD (thrombomodulin)
- ADGRG3 (adhesion G protein-coupled receptor G3)
- MBOAT7 (membrane bound acylglycerophosphatidylinositol O-acyltransferase MBOAT7)
- PLXNC1 (plexin C1)
- DYSF (dysferlin)
- DENND5A (DENN domain containing 5A)
- NFE2 (nuclear factor, erythroid 2)
- DGAT2 (diacylglycerol O-acyltransferase 2)
- FRAT2 (FRAT regulator of Wnt signaling pathway 2)
- STAT5B (signal transducer and activator of transcription 5B)
- MOB3A (MOB kinase activator 3A)
- ADGRE5 (adhesion G protein-coupled receptor E5)
- SSH2 (slingshot protein phosphatase 2)
